Organism: Homo sapiens
Source: CellMarker 2.0
Tissue: Artery
Condition: normal

Marker genes (2):
- ACTA2 (actin alpha 2, smooth muscle): review (PMID 31350876)
- MYH11 (myosin heavy chain 11): review (PMID 31350876)

Cell type: Vascular smooth muscle cell(VSMC), Artery
Cell Ontology: CL:0000359
Papers: Heterogeneity and plasticity in healthy and atherosclerotic vasculature explored by single-cell sequencing. Cardiovascular research 2019 (PMID 31350876)
